# Pediatric Crohn's Disease

Organism: Rattus norvegicus
Source: Rat Genome Database disease ontology annotations
Evidence codes: ISO sequence orthology

Genes annotated directly (4):
- F2 (coagulation factor II, thrombin): ISO PMID:21287673
- Mir155 (microRNA 155): ISO PMID:27468194
- Cyp3a9 (cytochrome P450, family 3, subfamily a, polypeptide 9): ISO PMID:16917230
- Tnf (tumor necrosis factor): ISO PMID:11321389

Identifier: DOID:9007153
Synonyms: pediatric onset Crohn's disease
Parent terms: is a Crohn's disease
